Organism: Homo sapiens
Source: ChEA3, ARCHS4 co-expression library
Content: the 300 genes whose expression follows the factor's most closely across public RNA-seq samples

Co-expressed genes (300):
CCDC122 WTIP KIR3DX1 OLA1P3 ACOT11 PKD1L2 FAM228B MCF2L2 CFAP69 CCDC125 CA5A FAM221A ZNF793 HTN1 ZBTB8B HELB TCF23 TIGD1 ZNF713 EFCAB12 TMEM212 AP4S1 PCDHA4 U2AF2 SPATA6L
ASB3 MPV17L INO80C TCAF2 INTU FBXO15 ZNF891 NXNL2 TPH2 CCDC169 PPP5D1P TSLIG3C HCAR1 AKR1B15 TRIM73 OR7D2 NPFFR1 ADAMTSL3 CATSPERG FRK CLN5 IGFL4 ZSCAN30 GADL1 KCNV1
CCDC30 ZNF471 ZNF774 HNRNPA1P54 IZUMO2 RPAP2 SHISA9 WDPCP CYB5R5 TTC7B GTF2IP7 ASPA ZNF506 SLC14A2 RILPL1 NFE2L1 TMEM266 F2RL3 MYLK3 APH1A ZNF674 ZNF670-ZNF695 GTF2IRD2 LRRC57 BCAS4
ADAM32 ABCA9 HDGF ZNF716 RPS6KA5 GALR1 POU5F2 ADGRD2 GANAB SLFN12L LHFPL5 ZNF382 ZDHHC15 KIF6 MOGAT3 PRPF19 TOGARAM2 STPG1 KCTD19 EPPIN GSTO2 HINFP FOXL2NB TRAF7 ZNF850
C5AR2 EFCAB3 TMEM105 ZNF562 FAM227A TLCD2 MORN3 ZNF431 FSIP2 NUGGC ZNF37BP SZRD1 ODF2L ATP1A4 ZNF665 LRRC59 ZNF556 HYKK RAD23B LRRC74B CFAP92 ATXN7L3 PDZD7 PDE11A NACC1
UPF1 REXO1L1P WHAMMP3 CCDC90B KIAA1328 CYSLTR1 RASEF DMAC2L HNRNPL FGF13 TEX9 EFCAB6 TMC2 ZNF519 ZNF26 ZNF320 SLC35E3 MOGS PCDHB1 PCDHGA8 TMEM182 ATP9B NOS1 ZNF785 GNB1
ISY1-RAB43 SLC27A5 SCLY WFDC1 CHMP4B ZNF37A ACBD7 ZNF383 CA5B TMEM192 EIF4G1 NELFB TRAPPC3L MTO1 TFAP4 SPTLC3 RAB35 KLRD1 BAG6 ZBTB25 ZBTB8A ACKR2 P2RX5-TAX1BP3 PRKCSH DAPK2
EYS ASTN2 USP5 MTND3P3 KIAA2012 ARF3 GABPB2 CFAP221 ANKLE1 NOP9 P4HB RDH13 MRPS17P1 PGBD4 MIPOL1 NMTRS-TGA3-1 ELOCP4 IGHD1-1 IGHD1-14 IGHD1-20 IGHD1-26 IGHD1-7 IGHD1OR15-1A IGHD1OR15-1B IGHD2-21
IGHD4-11 IGHD4-17 IGHD4-23 IGHD4-4 IGHD4OR15-4A IGHD4OR15-4B IGHD5-12 IGHD5-18 IGHD5-24 IGHD5-5 IGHD5OR15-5A IGHD5OR15-5B IGHD6-13 IGHD6-19 IGHD6-25 IGHD6-6 IGHD7-27 IGHVIII-22-2 TRBD1 TRDD1 TRDD2 TRDD3 TRIM60P10Y ZNF8 AMD1P4
TSPY21P XPNPEP3 PDCD6IPP2 KRTAP5-14P SFXN2 IGHD3OR15-3A IGHD3OR15-3B ELOCP13 SMG5 TRIM28 EEF2 RDH16 YWHAEP2 PATE4 RNFT2 NMNAT1 TSPY16P CNR2 SLC26A8 LDHAL6CP AKT1 PDE4C C2CD3 SH2D3A KCNB1
SLC22A25 SDF4 FAM168B ZNF675 DELEC1 SEC61A1 STK33 ELOCP9 TCEANC2 IGHD2OR15-2A IGHD2OR15-2B STMND1 PRDM5 SLC25A45 CYP27C1 ZNF70 ZBTB3 AGO3 CATIP ZNF829 RAD51D CYP46A1 SULT1B1 PTPA HDLBP
CDY8P TMEM213 USHBP1 METTL21A RBM22P2 HTRA4 ZNF99 PRRC2A ZNF568 LINC02210 CNKSR3 CLN3 FBXO48 CAPNS1 PTGES3L SLC25A16 RP1L1 TCTN1 GLB1L3 FER1L5 NCMAP PKM B4GALNT2 MTND3P20 OPRD1

Transcription factor: ZNF611 (zinc finger protein 611)
